regulation of mitotic cell cycle, embryonic
Danio rerio, FishEnrichr library Phenotype GeneRIF Predicted zscore

Set type: genes predicted for the term from their co-expression with genes already linked to it

Genes (119):
ahctf1, ajuba, apela, arf1, arf5, asb11, aspm, aurka, aurkb, bmb, bmp15, bms1, brca2, buc, caprin2, ccnd1, cdc25b, cdc6, cdh1, cdk2, cdt1, cfdp1, chd7, cnot8, ctcf,
ctnna1, cyp11a1.1, ddx27, ddx39ab, desi2, dkc1, dtl, dvl2, elavl1a, elavl2, epcam, esco2, etv4, ezh2, fbl, fgfr1a, fzd7b, gdf3, gspt1l, hcfc1a, hdac1, hells, hmmr, id1, irag2,
jmjd6, kif11, kri1, lnx2b, mapk14a, med24, med27, metap2b, mid1ip1l, mkks, mtrex, nanog, ncapd2, ncaph, nipblb, nucleolin, nup62l, nus1, nusap1, ofd1, pak4, panx1a, pard6gb, plk1, pnn,
pou5f3, prim1, prmt6, pwp2h, rac1a, racgap1, rad21a, rarab, rbmx, rbpja, ror2, rrm2, ruvbl1, ruvbl2, ryk, sae1, sall4, sass6, selenoh, slc2a10, slc43a1a, smad5, smarca4a, smo, smyd5,
snai1a, snu13b, sox11b, sox3, ssrp1a, tbp, tbx16, tdgf1, tmprss4a, tnpo2a, top2a, tp53, ttk, uhrf1, unga, vangl2, vox, vrtn, wdr43
